# NEUROD4 (neuronal differentiation 4)

Organism: Homo sapiens
Source: ChEA3 tissue library, cervix
Content: genes co-expressed with the factor in samples of this tissue

Co-expressed genes (300):
TRBV7-4, RP11-265G8.3, UBE2V1P3, RP11-529J17.3, MTND2P21, RP5-1132H15.2, MRPL35P4, TVP23BP2, UBE2V1P6, AGGF1P9, GM2AP1, RP11-355K23B.1, AMD1P2, OR2A15P, RP11-857B24.2, RP11-28O3.1, RP11-164C12.1, BPIFC, RP6-22P16.1, RAD1P1, AC105402.3, RP11-726G23.11, BNIP3P39, OR2T12, TRIM49C,
HSPD1P15, MTCO3P18, RPL35AP31, AC003682.17, HMGN2P19, RP11-322E11.1, OR2T32P, SUMO1P4, RP11-323I14__A.1, RPS17P14, RP3-510O8.3, HMGB3P15, HTR3C, PDZPH1P, PTGES3P5, LLPHP1, TCEAL6, CBX3P1, SLC16A1P1, AC009518.2, UQCRC2P1, PRELID3BP3, AC006326.3, AC009963.6, DNAJA1P6,
UBE2NP1, RNF7P1, ATP6V1G1P3, AC254995.1, CTD-2302E22.1, KRT8P2, RAP1BP3, PRSS3P1, MAT1A, TUBBP8, GUCA1C, RP11-359H18.2, AC009945.4, HMGN2P21, AC006153.3, LA16C-60G3.8, PCNAP3, CYCSP25, AC021021.1, CTD-2515C13.1, KCNMB3P1, RP11-496I2.4, BTF3L4P3, RPL23P11, H3P38,
DHX9P1, CTD-2528L19.3, RP11-746P2.6, SEPTIN7P8, NTAN1P3, BTBD10P1, OR7E104P, RP11-444B24.2, KRT74, RP11-766H1.1, SETP15, RP11-281O15.7, EIF4E2P2, AADAC, RP11-215D10.1, AC006946.12, AHCYP3, CTSLP6, RPL7P54, RP11-423F24.3, DEFB4B, RP1-15D7.1, SPCS2P1, GET1P1, PHB1P8,
TUBB7P, ARL2BPP4, RP4-545C24.5, KRT82, PHGR1, PIP5K1P2, BTF3P4, AVPR1B, HNRNPKP1, LL0XNC01-116E7.4, RP11-292B8.2, RP11-736I10.2, KRT89P, TRBV20-1, NBPF13P, UMODL1, SRGNP1, U40455.1, SFPQP1, MESTP3, HAND1, EIF5P1, AC004159.1, SETP16, RPS3AP33,
SHC1P1, EEF1GP2, PCGF7P, HNRNPA1P74, AC018634.9, RP11-1217F2.22, OR2T33, NCOR1P2, RP11-471G13.2, SSX5, AF013593.1, RP3-514P16.1, CTD-3187F8.12, MTND3P7, RP11-269M20.2, RP11-30P21.2, RP11-958J22.2, MRPS18CP4, YPEL5P1, XIRP2, AC004899.3, RP11-166B2.9, RP11-680G24.7, RP11-958N24.4, RP11-572H4.1,
RP11-77I22.4, RP11-561N12.2, PGLYRP2, OR1X5P, PSMD12P1, HMGB1P18, IGHVII-26-2, RP11-367O10.1, IL37, RANP7, NUTF2P6, RP11-177C12.4, SNRPCP18, AC017080.1, PPP1R11P1, CTD-2323K18.3, RPL12P23, PHB1P1, HMGN1P9, RP11-665E10.5, IGLV1-62, RP11-597K23.1, ABC12-47964100C23.1, COX5BP1, RP11-85G20.2,
RP11-507F16.1, PCOTH, KRT18P56, RP1-229K20.8, CNOT7P1, AC092642.1, MT2P1, AC007041.2, SUMO1P3, RPSAP23, MIX23P1, SEL1L2, ENSAP1, MTATP6P26, RP11-1070B7.2, AC004920.2, SPRR4, RP11-432M8.13, RP11-57C13.5, OCA2, RPL21P3, RP11-23F23.3, RP11-621H8.2, RP11-166B14.1, ABC13-47656900H15.1,
RP11-58A17.2, LOC102723475, SNX18P9, PA2G4P1, AGGF1P7, RP5-903E17.2, SNX5P1, HNRNPA1P56, RP11-490D19.8, SUMO2P3, AC079807.1, PTBP1P, CTC-534B23.1, PSMC1P4, CLPTM1LP1, PHB1P18, RP11-29O6.2, CTD-2060C23.1, AC108039.3, LCE1A, ETV3L, CYP2C8, RFPL4A, KRT73, KRT79,
DDX50P2, RP11-198M15.1, RP11-151H2.1, HAUS1P2, USP17L7, AC093106.6, MORF4L1P5, RP11-420K14.3, AC115115.4, PRB3, ISX, SLC34A1, ARPC3P5, CTB-60B18.23, RP11-388B24.4, AC098828.3, SPINT3, GDI2P1, KRT8P51, RPL36AP40, OR4B1, SERPINA9, HNRNPA1P72, CLRN2, RPL7L1P11,
SOD1P3, CTD-2526A2.5, EQTN, ARL2BPP5, CSNK1A1P3, AGGF1P2, RP3-522P13.2, HNRNPCP9, CBX1P2, RABEPKP1, RP5-1168A5.1, SNX18P27, CTD-2356P16.6, VN1R20P, GYG1P1, GPR32, MROH3P, HTR1B, SPTLC1P4, ZNF402P, PRELID3BP5, RP11-216F5.1, YY1P2, KHSRPP1, HNRNPA1P52,
TUBAP1, SALL4P5, RP11-16E18.1, RP11-149F8.3, RP1-102E24.6, CYCSP28, SH3TC2, KRTAP3-2, RP11-746P2.3, ISCA2P1, HNRNPA3P1, TRAV26-1, PDCL3P3, RP11-564C24.1, TUFMP1, GS1-44D20.1, DCT, AC079781.8, HNRNPUP1, HSD3BP3, ST13P2, KRT76, HMGN2P40, OR51B4, ESX1
